Organism: Homo sapiens
Source: Gene Ontology annotations
Aspect: biological process
Evidence codes: IBA biological aspect of ancestor; IDA direct assay; IMP mutant phenotype

Genes annotated directly (5):
- PEX13 (peroxisomal biogenesis factor 13): involved in, IDA PMID:28765278
- PEX14 (peroxisomal biogenesis factor 14): involved in, IDA PMID:21525035; IDA PMID:28765278
- PEX5 (peroxisomal biogenesis factor 5): involved in, IDA PMID:11336669; IDA PMID:7719337; IBA
- PEX5L (peroxisomal biogenesis factor 5 like): involved in, IBA
- PEX6 (peroxisomal biogenesis factor 6): involved in, IMP PMID:8670792

GO term: protein import into peroxisome matrix, translocation
The process in which proteins are moved across the peroxisomal membrane into the matrix. It is likely that the peroxisome targeting sequence receptor remains associated with cargo proteins during translocation.
Identifier: GO:0016561
Synonyms: peroxisome matrix protein import, translocation; protein translocation during peroxisome matrix protein import; protein translocation during protein import into peroxisome matrix; protein translocation during protein transport into peroxisome matrix; protein transport into peroxisome matrix, translocation
Parent terms: is a intracellular protein transmembrane transport; part of protein import into peroxisome matrix
